Spastic Paraplegia
Homo sapiens, DisGeNET, all sources

UMLS: C0037772
Class: Disease or Syndrome

Score 0.3 or more (9):
- SPG7 (SPG7 matrix AAA peptidase subunit, paraplegin)
- ARL6IP1 (ARL6 interacting reticulophagy regulator 1)
- SLC2A1 (solute carrier family 2 member 1)
- WDR48 (WD repeat domain 48)
- LYST (lysosomal trafficking regulator)
- GCH1 (GTP cyclohydrolase 1)
- KLC4 (kinesin light chain 4)
- RAB3GAP2 (RAB3 GTPase activating non-catalytic protein subunit 2)
- HACE1 (HECT domain and ankyrin repeat containing E3 ubiquitin protein ligase 1)

Score 0.1 to 0.3 (91):
SPAST, KIF5A, SPG11, SPART, PLP1, ATL1, DDHD1, REEP1, CYP2U1, AMPD2, CYP7B1, AP4B1, PNPLA6, GBA2, FA2H, NIPA1, KIF1A, HSPD1, L1CAM, MAG, ALDH18A1, RTN2, SLC16A2, VAMP1, UCHL1,
AP4M1, SLC33A1, AP5Z1, TFG, NT5C2, DDHD2, ZFYVE26, SACS, BSCL2, GJC2, KIDINS220, RNASEH2B, GPT2, ABCD1, ABCC6, ATRX, CACNA1D, CAPN1, ENTPD1, EPHB1, ERCC5, B4GALNT1, GBE1, LAMB1, OPA1,
PAX3, STXBP1, VCP, PDHX, CDK2AP1, GAN, KDM5C, PEX3, USP8, AIFM1, TECPR2, WASHC5, DNM1L, SLC25A15, FARS2, AP4S1, ERLIN2, CCT5, SETX, ATP13A2, AP4E1, DSTYK, UBAP1, REEP2, SPG21,
TAPBPL, WDR45B, ALS2, EPB41L4A, KLC2, C19orf12, HYCC1, TMEM67, MTRFR, TOE1, ZFYVE27, CPT1C, VPS37A, IBA57, KY, BIVM-ERCC5

Score below 0.1, mostly text-mined (44):
GALC, PSEN1, IFT122, SPG16, ALDH3A2, ARG1, ATP2B4, CALM1, CALM2, CALM3, CAPN3, KRIT1, DAPK1, DYNC1H1, EGFR, GFAP, GRID2, CXCL1, PTHLH, ST14, STATH, TH, TXNRD1, HSD17B6, KLF4,
MFN2, STUB1, KIF1C, IMMT, KIF1B, MLC1, PRDX5, ATL3, NFU1, UBQLN2, GLRX5, NKX1-1, SLC30A6, PDXP, SPG14, CAMKMT, ARX, C9orf72, SPG24
